# Macroglossia

Organism: Homo sapiens
Source: Rat Genome Database disease ontology annotations
Evidence codes: IAGP association of genotype and phenotype

The presence of an excessively large tongue, which may be congenital or may develop as a result of a tumor or edema due to obstruction of lymphatic vessels, or it may occur in association with hyperpituitarism or acromegaly. It also may be associated with malocclusion because of pressure of the tongue on the teeth. (From Jablonski, Dictionary of Dentistry, 1992)

Genes annotated directly (21):
- HCFC1 (host cell factor C1): IAGP from ClinVar PMID:25741868
- KDM5A (lysine demethylase 5A): IAGP from ClinVar PMID:25741868
- EHMT1 (euchromatic histone lysine methyltransferase 1): IAGP from ClinVar PMID:25741868
- POGZ (pogo transposable element derived with ZNF domain): IAGP from ClinVar PMID:25741868
- NSD2 (nuclear receptor binding SET domain protein 2): IAGP from ClinVar PMID:23823660
- DNMT1 (DNA methyltransferase 1): IAGP from ClinVar PMID:28492532
- SGPL1 (sphingosine-1-phosphate lyase 1): IAGP from ClinVar PMID:25741868
- DPYD (dihydropyrimidine dehydrogenase): IAGP from ClinVar PMID:10071185
- DCTN2 (dynactin subunit 2): IAGP from ClinVar PMID:25741868
- TAOK1 (TAO kinase 1): IAGP from ClinVar PMID:25741868
- ALG6 (ALG6 alpha-1,3-glucosyltransferase): IAGP from ClinVar PMID:25741868
- SIN3A (SIN3 transcription regulator family member A): IAGP from ClinVar PMID:17576681
- ALG8 (ALG8 alpha-1,3-glucosyltransferase): IAGP from ClinVar PMID:23806237
- ATAD3A (ATPase family AAA domain containing 3A): IAGP from ClinVar PMID:33023636
- ERF (ETS2 repressor factor): IAGP from ClinVar PMID:23354439
- ACTB (actin beta): IAGP from ClinVar PMID:25741868
- UGP2 (UDP-glucose pyrophosphorylase 2): IAGP from ClinVar PMID:25741868
- OTOA (otoancorin): IAGP from ClinVar PMID:28492532
- KMT5B (lysine methyltransferase 5B): IAGP from ClinVar PMID:25741868
- ABCC9 (ATP binding cassette subfamily C member 9): IAGP from ClinVar PMID:22608503
- ZFX (zinc finger protein X-linked): IAGP from ClinVar PMID:25741868

Genes annotated directly: IAGP from ClinVar (4):
KANSL1, MAGEL2, PCDH19, SLC17A5

Identifier: DOID:9007817
Synonyms: Macroglossias
Parent terms: is a tongue disease
Child terms with annotated genes: Congenital Macroglossia (1)
